CMTR2
Homo sapiens, miEAA, miRTarBase mature

microRNAs (7):
- hsa-miR-20b-5p
- hsa-miR-106b-5p
- hsa-miR-519d-3p
- hsa-miR-93-5p
- hsa-miR-378a-5p
- hsa-miR-17-5p
- hsa-miR-20a-5p
